# lipopolysaccharide metabolic process

Organism: Rattus norvegicus
Source: Gene Ontology annotations
Aspect: biological process
Evidence codes: ISO sequence orthology

The chemical reactions and pathways involving lipopolysaccharides, a group of related, structurally complex components of the outer membrane of Gram-negative bacteria. Lipopolysaccharides consist three covalently linked regions, lipid A, core oligosaccharide, and an O side chain. Lipid A is responsible for the toxicity of the lipopolysaccharide.

Genes annotated directly (1):
- Aoah (acyloxyacyl hydrolase): acts upstream of or within, ISO

Identifier: GO:0008653
Synonyms: lipopolysaccharide metabolism; LPS metabolic process
Parent terms: is a macromolecule metabolic process; is a liposaccharide metabolic process
Child terms with annotated genes: lipopolysaccharide catabolic process (1)
